Organism: Rattus norvegicus
Source: miEAA, GO Annotations indirect mature

microRNAs (35):
rno-miR-145-5p, rno-miR-29a-3p, rno-miR-133a-3p, rno-miR-34a-3p, rno-miR-125a-5p, rno-miR-338-3p, rno-miR-30a-5p, rno-miR-141-3p, rno-miR-290, rno-miR-98-5p, rno-miR-27b-3p, rno-miR-132-3p, rno-miR-181c-5p, rno-miR-199a-5p, rno-miR-30c-1-3p, rno-miR-27a-3p, rno-miR-146a-5p, rno-miR-9a-3p, rno-miR-203a-3p, rno-let-7d-5p, rno-miR-144-3p, rno-miR-206-3p, rno-miR-34a-5p, rno-miR-664-3p, rno-miR-221-5p,
rno-miR-93-5p, rno-miR-350, rno-miR-24-3p, rno-miR-292-5p, rno-let-7i-5p, rno-miR-21-5p, rno-miR-190a-5p, rno-miR-344b-1-3p, rno-miR-1-3p, rno-miR-320-3p

microRNA set: response to lipopolysaccharide (GO:0032496)
